# protoporphyrin ferrochelatase activity

Organism: Candidozyma auris
Source: Gene Ontology annotations
Aspect: molecular function
Evidence codes: IEA electronic annotation

Catalysis of the reaction: heme B (protoheme) + H+ = Fe(2+) + protoporphyrin IX.

Genes annotated directly (1):
- CJI97_001463: enables, IEA

Identifier: GO:0004325
Synonyms: ferro-protoporphyrin chelatase activity; protoheme ferro-lyase (protoporphyrin-forming); protoheme ferro-lyase activity; protoheme ferrolyase activity
Parent terms: is a lyase activity
